leukotriene signaling pathway
Rattus norvegicus, Gene Ontology annotations

A G protein-coupled receptor signaling pathway initiated by leukotriene binding to its receptor on the surface of a target cell, and ending with the regulation of a downstream cellular process.

Identifier: GO:0061737
Parent terms: is a G protein-coupled receptor signaling pathway
Aspect: biological process
Evidence codes: IEA electronic annotation; ISO sequence orthology; ISS sequence or structural similarity

Genes annotated directly (1):
- Rgs1 (regulator of G-protein signaling 1): involved in, ISS; IEA; ISO

Genes annotated directly: involved in, IEA (4):
- Cysltr2 (cysteinyl leukotriene receptor 2)
- Ltb4r2 (leukotriene B4 receptor 2)
- Cysltr1 (cysteinyl leukotriene receptor 1)
- Ltb4r (leukotriene B4 receptor)
